Relations of Homo sapiens FRMPD1 in curated interaction databases, through Pathway Commons

FRMPD1 interacts with AP2B1 (IntAct) [PMID 35044719]; HNRNPL (BioGRID) [PMID 28611215]; MAGEA6 (IntAct/BioGRID) [PMID 25416956]; NFATC1 (IntAct/BioGRID) [PMID 25609649]; PLK4 (BioGRID) [PMID 27872092]; SCRIB (IntAct) [PMID 29144123, 30126976].